LINC01561 (Homo sapiens): relations recorded in curated interaction databases

LINC01561 interacts with GATB (IntAct/BioGRID) [PMID 26186194, 28514442, 33961781].